# lymph vessel development

Organism: Xenopus laevis
Source: Gene Ontology annotations
Aspect: biological process
Evidence codes: IEA electronic annotation

The process whose specific outcome is the progression of a lymph vessel over time, from its formation to the mature structure.

Genes annotated directly (1):
- prox1.L (prospero homeobox 1 L homeolog): acts upstream of or within, IEA

Identifier: GO:0001945
Parent terms: is a animal gross anatomical part developmental process; part of vasculature development
